Organism: Mus musculus (genes given as human orthologs)
Source: Harmonizome dataset MPO Gene-Phenotype Associations
Set type: phenotype
Association: gene-phenotype associations from phenotyping studies of knockout mice
Measurement: association by various assays depending on phenotype

Genes (18):
THBS1, CCR2, TLR2, CX3CR1, SMAD3, NOS2, CD44, TGFB1, PARP1, CR1L, MYD88, CD300LB, ADORA3, ADORA1, TLR4, MEP1B, IL1R1, WDR83

Gene set: altered susceptibility to kidney reperfusion injury
a change in the likelihood or extent of damage to the kidney when the blood supply is restored after a period of ischemia (Mammalian Phenotype Ontology, MP_0004040)
Link: http://www.informatics.jax.org/searches/Phat.cgi?id=MP:0004040
